# lateral hypothalamic nucleus

Organism: Danio rerio
Source: ZFIN single-gene phenotypes, by affected structure or process
Aspect: zebrafish anatomy

Diencephalic nucleus which is the lateral part of the ventral hypothalamic zone. From Neuroanatomy of the Zebrafish Brain.

Genes whose perturbation gives this phenotype (1):
- bsx (brain specific homeobox): (absent) bsx<m1376/m1376> ZDB-PUB-200626-3

Identifier: ZFA:0000227
Synonyms: lateral hypothalamic nuclei; lateral tuberal nucleus
Parent terms: is a diencephalic nucleus; part of ventral hypothalamic zone
